# lamellipodium membrane (GO:0031258)

Organism: Homo sapiens
Source: miEAA, GO Annotations indirect mature

microRNAs (195):
hsa-miR-485-5p hsa-miR-6852-3p hsa-miR-4433a-3p hsa-miR-6874-3p hsa-miR-3529-5p hsa-miR-4632-3p hsa-miR-26b-5p hsa-miR-765 hsa-miR-376a-5p hsa-miR-199a-3p hsa-miR-7849-3p hsa-miR-302f hsa-miR-383-3p hsa-miR-330-3p hsa-miR-6755-5p hsa-miR-215-5p hsa-miR-6754-5p hsa-miR-192-3p hsa-miR-219b-3p hsa-miR-1226-3p hsa-miR-148b-3p hsa-miR-30c-1-3p hsa-miR-520a-3p hsa-miR-4679 hsa-miR-148a-5p
hsa-miR-4469 hsa-miR-3909 hsa-miR-579-3p hsa-miR-302b-5p hsa-miR-6837-3p hsa-miR-4793-5p hsa-miR-6858-3p hsa-miR-4758-3p hsa-miR-188-5p hsa-miR-6832-3p hsa-miR-2276-5p hsa-miR-192-5p hsa-miR-7977 hsa-miR-4733-3p hsa-let-7b-5p hsa-miR-4802-3p hsa-miR-877-3p hsa-miR-16-5p hsa-miR-6826-3p hsa-miR-9-5p hsa-miR-3913-5p hsa-miR-144-3p hsa-miR-197-3p hsa-miR-4290 hsa-miR-412-3p
hsa-miR-6884-5p hsa-miR-4753-3p hsa-miR-197-5p hsa-miR-548v hsa-miR-6799-5p hsa-miR-5696 hsa-miR-6089 hsa-miR-21-5p hsa-miR-302d-5p hsa-miR-484 hsa-miR-4722-5p hsa-miR-5196-3p hsa-miR-6779-5p hsa-miR-125b-5p hsa-miR-3127-3p hsa-miR-139-5p hsa-miR-6892-3p hsa-miR-17-3p hsa-miR-6756-3p hsa-miR-6785-3p hsa-miR-199a-5p hsa-miR-6731-5p hsa-miR-135b-5p hsa-miR-6515-3p hsa-miR-4776-3p
hsa-miR-6716-5p hsa-miR-379-5p hsa-miR-15b-5p hsa-miR-642a-5p hsa-miR-548c-3p hsa-miR-514a-3p hsa-miR-4441 hsa-miR-124-3p hsa-miR-489-3p hsa-miR-449b-5p hsa-miR-3929 hsa-miR-940 hsa-miR-486-3p hsa-miR-664b-3p hsa-miR-4649-3p hsa-miR-6866-3p hsa-miR-126-3p hsa-miR-34c-5p hsa-miR-3140-3p hsa-miR-4728-5p hsa-miR-4695-5p hsa-miR-3913-3p hsa-miR-3121-5p hsa-miR-8085 hsa-miR-3194-5p
hsa-miR-145-5p hsa-miR-218-5p hsa-miR-4524b-3p hsa-miR-4270 hsa-miR-1321 hsa-miR-143-3p hsa-miR-32-5p hsa-miR-24-3p hsa-miR-320a-3p hsa-miR-34a-5p hsa-miR-373-3p hsa-miR-130b-5p hsa-miR-6753-5p hsa-miR-4768-3p hsa-miR-3664-3p hsa-miR-6808-5p hsa-miR-6849-3p hsa-miR-6883-5p hsa-miR-6513-5p hsa-miR-3689b-3p hsa-let-7c-5p hsa-miR-665 hsa-miR-608 hsa-miR-1-3p hsa-miR-6780a-5p
hsa-miR-92a-3p hsa-miR-539-5p hsa-miR-4739 hsa-miR-323a-5p hsa-miR-449a hsa-miR-3175 hsa-miR-5690 hsa-miR-4756-5p hsa-miR-4642 hsa-miR-101-3p hsa-miR-514b-3p hsa-miR-155-5p hsa-miR-520c-3p hsa-miR-196a-5p hsa-miR-3689a-3p hsa-miR-889-5p hsa-miR-410-3p hsa-miR-552-5p hsa-miR-363-3p hsa-let-7a-5p hsa-miR-505-5p hsa-miR-4677-3p hsa-miR-92b-3p hsa-miR-4284 hsa-miR-193b-3p
hsa-miR-4757-5p hsa-miR-5693 hsa-miR-135a-5p hsa-miR-543 hsa-miR-4478 hsa-miR-204-5p hsa-miR-3648 hsa-miR-6754-3p hsa-miR-6893-5p hsa-miR-7106-5p hsa-miR-942-3p hsa-miR-142-3p hsa-miR-6788-5p hsa-miR-211-5p hsa-miR-887-5p hsa-miR-149-3p hsa-miR-510-5p hsa-miR-98-5p hsa-miR-3122 hsa-miR-6785-5p hsa-miR-3689c hsa-miR-7160-5p hsa-miR-30c-2-3p hsa-miR-3132 hsa-miR-361-3p
hsa-miR-328-5p hsa-miR-338-3p hsa-miR-3667-3p hsa-miR-3163 hsa-miR-30a-5p hsa-miR-512-5p hsa-miR-148b-5p hsa-miR-328-3p hsa-miR-744-5p hsa-miR-216a-5p hsa-miR-6734-3p hsa-miR-708-5p hsa-miR-450a-1-3p hsa-miR-30b-3p hsa-miR-30c-5p hsa-miR-6878-3p hsa-miR-1273h-5p hsa-miR-1827 hsa-miR-6744-3p hsa-miR-6749-3p
